# GO0046339 diacylglycerol metabolic process

Organism: Homo sapiens
Source: miEAA, miRWalk GO mature

microRNAs (13):
- hsa-miR-149-5p
- hsa-miR-106b-5p
- hsa-miR-1-3p
- hsa-miR-1226-3p
- hsa-miR-484
- hsa-miR-877-5p
- hsa-miR-374b-5p
- hsa-miR-375-3p
- hsa-miR-423-5p
- hsa-miR-183-5p
- hsa-miR-125b-5p
- hsa-miR-1260b
- hsa-miR-26b-5p
